Multiple Renal Cysts
Homo sapiens, Enrichr library GeDiPNet 2023

Set type: genes associated with a disease
Resource: http://gedipnet.bicnirrh.res.in/

Genes (41):
- ARVCF (ARVCF delta catenin family member)
- BMPER (BMP binding endothelial regulator)
- GTF2IRD1 (GTF2I repeat domain containing 1)
- JMJD1C (jumonji domain containing 1C)
- SALL1 (spalt like transcription factor 1)
- CLIP2 (CAP-Gly domain containing linker protein 2)
- NOTCH2 (notch receptor 2)
- COL4A1 (collagen type IV alpha 1 chain)
- UFD1 (ubiquitin recognition factor in ER associated degradation 1)
- HIRA (histone cell cycle regulator)
- PKHD1 (PKHD1 ciliary IPT domain containing fibrocystin/polyductin)
- GTF2I (general transcription factor IIi)
- TBL2 (transducin beta like 2)
- PKD1 (polycystin 1, transient receptor potential channel interacting)
- SEC24C (SEC24 homolog C, COPII component)
- LRP5 (LDL receptor related protein 5)
- TSC2 (TSC complex subunit 2)
- UMOD (uromodulin)
- VHL (von Hippel-Lindau tumor suppressor)
- OCRL (OCRL inositol polyphosphate-5-phosphatase)
- SETD2 (SET domain containing 2, histone lysine methyltransferase)
- ELN (elastin)
- RFC2 (replication factor C subunit 2)
- APC2 (APC regulator of Wnt signaling pathway 2)
- RREB1 (ras responsive element binding protein 1)
- CCND1 (cyclin D1)
- PRKCSH (PRKCSH beta subunit of glucosidase II)
- STK11 (serine/threonine kinase 11)
- SEC63 (SEC63 protein translocation regulator)
- LIMK1 (LIM domain kinase 1)
- BAZ1B (bromodomain adjacent to zinc finger domain 1B)
- DACT1 (dishevelled binding antagonist of beta catenin 1)
- FLNB (filamin B)
- DZIP1L (DAZ interacting zinc finger protein 1 like)
- TBX1 (T-box transcription factor 1)
- PEX13 (peroxisomal biogenesis factor 13)
- PMM2 (phosphomannomutase 2)
- GP1BB (glycoprotein Ib platelet subunit beta)
- NSD1 (nuclear receptor binding SET domain protein 1)
- TSC1 (TSC complex subunit 1)
- COMT (catechol-O-methyltransferase)
